Hepatic stellate cells
Mus musculus, PanglaoDB

Organ: Liver
Germ layer: Endoderm

Canonical markers (21):
Acta2, Bgn, Ccl2, Ccn1, Ccn2, Col1a1, Col1a2, Col3a1, Colec11, Dcn, Igfbp3, Igfbp6, Igfbp7, Meg3, Hgf, Myl9, Olfml3, Rbp1, Sparc, Tagln, Tpm2

Other markers (24):
Adamts13, Alb, Cygb, Des, Fap, Fgf10, Foxf1, Gfap, Myb, Ngfr, Nr1h4, Pdgfra, Pnpla3, Ppara, Pparg, Reln, Rgs5, Sema7a, Slc8a1, Syp, Timp1, Vcl, Vegfa, Wt1
